Compound: WAY-298673
Species: Homo sapiens
Database: Probes & Drugs

Targets (8):
- AMPC: biochemical pActivity 4.3
- CYP1A2 (cytochrome P450 family 1 subfamily A member 2): biochemical pActivity 6.05
- CYP2C19 (cytochrome P450 family 2 subfamily C member 19): biochemical pActivity 6.5
- CYP2C9 (cytochrome P450 family 2 subfamily C member 9): biochemical pActivity 5.75
- FFP: biochemical pActivity 5.45
- KMT2A (lysine methyltransferase 2A): biochemical pActivity 4.65
- MAPT (microtubule associated protein tau): biochemical pActivity 4.85
- MEN1 (menin 1): biochemical pActivity 4.65
